# GOBP_POSITIVE_REGULATION_OF_PROTEIN_CONTAINING_COMPLEX_DISASSEMBLY

Organism: Mus musculus
Source: MSigDB 2026.2.Mm, GO biological process

positive regulation of protein-containing complex disassembly

Members (40):
Fyco1 Ppp1r10 Pdxp Vil1 Wnk1 Carmil2 Aurkb Prr3 Bnip3 Tom1 Actn2 Carmil1 Dstn Smcr8 Irgm1 Tnf Cracd Katnb1 Htr1a Igf1r Adrb2 Jmjd4 Irgm2 Trpv4 Wdr1
Cfl1 Spast Oga Sema5a Stmn2 Plek F2rl1 Calcoco2 Insr Setx Cfl2 Nes Clec16a Igtp Ppp1ca

Exact source: GO:0043243
